Set: ceramide catabolic process (GO:0046514)
Species: Drosophila melanogaster
Database: FlyEnrichr library GO Biological Process GeneRIF
Set type: genes linked to the term through PubMed papers that mention both

Genes (12):
- bchs (blue cheese)
- Gba1a (Glucocerebrosidase 1a)
- Acsl (Acyl-CoA synthetase long-chain)
- htl (heartless)
- Sirt2 (Sirtuin 2)
- schlank (schlank)
- Sap-r (Saposin-related)
- Gal (beta galactosidase)
- Gba1b (Glucocerebrosidase 1b)
- GstS1 (Glutathione S transferase S1)
- 192347
- InR (Insulin-like receptor)
